Cardiac Hypertrophy MP:0001625
Mus musculus, Enrichr library MGI Mammalian Phenotype Level 4 2024

Set type: genes associated with a phenotype
Resource: http://www.informatics.jax.org/

Genes (121):
Abcc9 Acan Ace2 Adamts6 Adipoq Adm Aifm1 Aldh2 Alpk3 Amn Ank1 Apoe Atp2a2 ATP5MF-PTCD1 Bicral Cacna1c Casq2 Cav1 Cav3 Ccdc134 Cdk5rap1 Clxn Cmtm3 Cnot3 Corin
Cryab Csrp3 Cybb Des Dnaaf4 Dsc2 Dsg2 Egfr Eln Esr2 Fabp3 Fbn1 Fbxw5 Fhl2 Fkbp1b Fubp1 Fxyd1 Gja1 Grk5 Gucy2c Hbegf Hdac5 Hdac9 Hmga1 Hopx
Hprt1 Hspb8 Inpp5f Itgb3 Kcnj8 Kcnq1 Klf3 Klf5 Lama4 Lamp2 Lmna Lrrc10 Lztr1 Mapk1 Mapk3 Mb Morf4l1 Mrps34 Mtus1 Mybpc3 Myh10 Myh6 Myoz2 Myzap Ncf1
Nek6 Nfatc1 Nfatc4 Nos3 Nox4 Npr1 Ntf3 Pcdha10 Pfkm Pla2g4a Pnpla2 Ptger1 Ptpn11 Raf1 Rassf1 Rreb1 Ryr2 Cd36 Scnn1b Sirt7 Slc22a5 Slc25a4 Slc2a4 Slc4a1 Slc7a7
Smarcad1 Smtn Sod2 Spta1 Sptb Synm Taco1 Tcap Thbs4 Timp3 Trappc10 Trim54 Trim55 Trim63 Trp53 Ttn Vdr Vgll4 Xirp1 Xirp2 ZNF416
